Urinary Bladder Neoplasms (part 2 of 2)
Homo sapiens, Harmonizome dataset CTD Gene-Disease Associations

Link: http://ctdbase.org/detail.go?type=disease&acc=MESH:D001749
Set type: disease
Association: gene-disease associations by manual literature curation
Measurement: association by literature curation

Genes, continued:
CTHRC1, CEP68, CD2, BLMH, SPSB2, TLE2, CTSK, EPHA1, EIF3C, ANK2, ABCA5, RAB20, FETUB, TNNI2, PON2, KALRN, NAB1, UCK2, ACP5, FAM107A, FRMD4A, SELL, SRPK2, CFI, MTIF2,
PAFAH1B1, TNFAIP8, TIA1, CCNF, SLC12A2, GLO1, KRT1, AK2, SLC7A2, PPL, GAD2, PDE4DIP, P2RY2, POLD1, DAG1, SNCG, NUP153, CSTA, ABHD5, RAB8B, MACF1, ATXN1, MBNL1, HEBP2, ACE,
AQP9, CHAC1, ACTG1, CFTR, ZCCHC24, PREB, RAB8A, PRPF40A, EBNA1BP2, MED10, SART1, GUK1, ZDHHC14, BBS2, TRIM32, BCLAF1, YWHAG, CSNK1A1, PODXL, CXCL3, SORBS2, GPC3, HNRNPR, CARHSP1, RANGAP1,
RPS20, SLC6A12, SLC47A1, UBQLN1, PSMA7, CSTF3, CENPU, LGALS2, NUDT4, PAK2, MYH11, PSME4, HIVEP2, TAFA5, HDDC3, SUPT5H, MRPL39, POLDIP2, LAMP2, MYO1B, SHCBP1, RBM10, C5, FBXO32, DES,
CYP2C19, MPHOSPH6, CKMT2, NDE1, SSB, IRAG2, HSF2, HSPBAP1, NMB, VAMP5, PHKG2, GCSH, CETN3, MBD3, DEPDC7, HSBP1, SP110, BLCAP, UGT2B17, PFKFB3, CPEB2, FKBP1B, APOC2, EEF1D, UBE2L3,
F13A1, CCT7, HMGCL, MERTK, MAP1LC3A, CCR4, ZYX, DLK1, FKBP1A, ST6GAL1, DCLK1, P2RX7, DEPP1, IER2, GH1, CD83, PSMB8, ROCK1, CLIC4, CLK1, MT1E, CD63, HADHB, MYH10, ILF3,
RAD54L, PLEKHF1, SSR3, TSLP, TIMM10B, SPTLC2, CCNH, SGK2, ACTR3, WWTR1, FTCD, ARRDC2, CYLD, P4HA2, CRY1, ACOT7, RXRG, UCP1, ITGAE, BEX1, MRPL13, P2RX5, HCLS1, PTGES3, MGAT1,
RNF34, SPR, UBE2A, RCBTB2, PPP1R9A, ADAMTS2, GOLGA2, PCBP2, TRMT1, TRIP12, SMC6, KIFAP3, STRN3, DDX3Y, STMN2, MCFD2, SAFB, VPS28, ACOT13, TRAPPC4, PAQR3, DLG3, ELMO3, TENT2, PCBP3,
SLC35A1, MRPS31, PRPF38A, SPIB, PEBP1, PSMA2, PSRC1, PTPRF, HNF1A, JPT1, NFYB, PTBP1, CDK5R1, SMO, RABGAP1L, UBE2N, PTGFR, LIMA1, PPP2R2A, ELOVL3, RRS1, ITGB2, HSD3B1, LPAR1, PSMB9,
RARG, CPE, CIDEA, SMOX, NCAPG, OSMR, ATF6, MTTP, PTPRC, RPL7A, TCEAL9, AP2B1, OS9, TMED3, CD99L2, KLF3, REST, RSL1D1, SLC13A5, RGS12, PLOD1, DDX39B, SYTL2, TPH1, HRG,
S100A3, ARSA, SNAP29, PARP9, ATF7IP, LAMTOR2, PDP1, NRCAM, VAV3, MAP4, ACY1, EFHD1, GRINA, NOG, SULF1, DDX5, APRT, CRELD2, HACL1, PLCE1, SLC22A9, KLKB1, NISCH, HEPH, CCT6A,
PSIP1, LMO7, RHOQ, ARHGEF7, SLCO3A1, SRSF3, RPS15, IRF6, BLNK, PELI1, ALDH1B1, LCK, HAS2, BACE1, CACNG6, IFI27L2, AKR1E2, PTK2B, SELENOF, ANAPC7, ARFRP1, ALPG, CUZD1, EDA2R, NOP58,
MSC, CFAP20, THUMPD1, BCO1, ANXA8, CILK1, ACIN1, SBNO1, RYBP, PCBP1, PGRMC2, GPHN, PLEKHA2, PFN2, KIFC3, IGSF6, PXMP4, IMPACT, SULT1C2, NNMT, INPP5D, FXYD5, STRBP, DPYSL4, TRPV6,
WLS, TTN, PJA2, ERMP1, DYRK1A, IMPDH2, KLF15, SERTAD1, PPP1CA, IQGAP2, TEP1, RPN2, GBP1, SOCS2, RND1, NFAT5, SLC25A20, TRIP13, RIOK3, RPL31, ITIH4, MFAP4, CBLB, BMF, FNBP1,
CLDN2, ARF1, PRKCH, RPS7, AVP, DLGAP5, BCL3, RELN, ACTC1, GRIA3, MGST2, THYN1, MYADM, GLG1, WDR46, RCN3, WAS, MYL6, RUVBL2, CIITA, TFB1M, SLC15A4, FASTKD4, SEC23B, YES1,
ZCCHC2, NDUFS2, DVL1, RPS27A, SLC48A1, TMEM43, RPL27, APH1B, ERGIC3, CRCP, SCUBE2, RAB40C, MIR93, SUN2, NMNAT3, NUDT6, ADCK2, CFHR1, SPSB3, ATP13A1, MAPKAP1, HS2ST1, BTBD3, DAZAP1, PRG2,
KHDRBS3, PSMB6, LGMN, SDS, COMT, RPL7, PCTP, SLC10A2, ETFA, PON3, FIGNL1, ST13, DNM1L, ATP2B2, HSPA1L, PPP1R12A, ARRDC3, TJP1, NCF1, SLC22A3, RPL12, UBE2J1, CNR2, ABI1, GDI1,
HK1, KLK6, ANP32B, WFDC1, CEBPG, PLOD2, UQCR11, NIPSNAP1, ATOX1, SORD, PABPN1, NPDC1, SNTG2, DNASE1, AGTPBP1, SGPP1, TMEM176B, SNRPA, MLPH, IRF5, PABPC4, OPLAH, PGLYRP1, NEBL, GTF2IRD1,
ATP6V1E2, NOTCH3, FANCI, RPA2, GPRC5A, NLRP3, CBL, NRXN1, RPS3A, TNNC1, CES1, SELP, PFKP, HMGA1, MCM10, MAGT1, HEMK2, MARK2, ARL2BP, PEX11B, PUM2, TESK1, PTPN9, ANKH, DHX30,
SURF6, BRF2, NAPB, ACVR1B, MEGF6, ARHGAP19, POP7, TMPRSS6, HSD17B12, CH25H, GSK3A, DLG1, POLG, MAP4K4, TSHR, CSNK1D, FBLN5, CORO1A, CCL8, VEGFD, RPL23, SFRP4, HNRNPF, SMARCE1, RHBDF2,
JCHAIN, SUB1, PBLD, PSMD14, DOCK9, KMO, CD302, PXDN, NPR2, CIT, WSB2, PLEKHB1, PNISR, ICA1, MORF4L2, MYH7, KRT10, CCR1, PGR, MGLL, OTC, SLC5A3, PBX1, CLCN3, ETFB,
TIMELESS, PSMC3, ELAVL1, MT-CO2, FOXN3, RIPK3, AQP11, ITGB7, CLYBL, CD58, THNSL2, SH3BGRL, STK10, PLCG2, ABHD1, CSF3R, REV1, ARL6IP1, ABCD2, CAPZB, DNAJB5, CD3G, TENM3, MYO1D, CDK16,
TUSC3, RBM5, LZTFL1, STK17A, DNAJC2, DDX46, COX7A2, CIDEB, SSBP1, AP1G1, CIRBP, EZH2, UGT1A7, ANAPC4, HAND2, HNRNPC, RHOT2, SRRM1, TULP4, PAFAH1B2, UBB, VPS37B, MIR27B, GPR176, SGMS1,
SLIT2, PPP4R1, ATAD3A, IVD, MYOM2, FLII, KCNJ2, ENPEP, NR1H2, HYI, SLC25A14, ING4, CDK5, ST3GAL3, HTATSF1, BIRC7, ANKRD24, PHF12, AQP4, DNAJC3, PDK3, COX5B, GLDC, ZFHX3, NT5DC2,
RBM24, SH3GLB1, SYNPO, OSM, ZFPM1, ZMIZ1, MALT1, GMDS, FZD2, CTNND2, PTBP3, CHAF1B, ATP6V0D2, GMPPB, STK38, NPTX1, TNFSF13, EML2, NCF4, EHD4, EIF2B4, PTPRR, RBBP7, RAB11A, CS,
BMPR2, SEPHS1, COL12A1, RAMP2, RAC2, RYR1, METAP2, UBAC1, HERC1, CERS4, UTP3, AKIRIN2, CCDC51, CBFA2T3, CYP20A1, FER, FAM171B, TWIST2, CABIN1, CLCN4, NEU2, IFNAR1, ARHGEF5, CDH4, MLLT6,
TSSC4, PANX2, NOB1, TAF12, PLA2G7, NT5E, CAPN1, SLC22A2, MEIS2, PPID, FGR, PKIA, TMED9, MST1, SDHC, FLT4, ITIH1, COL15A1, MAGED2, TPBG, EPS8L2, DMGDH, SERPINA10, CLOCK, NEFH,
TSHB, HNF4A, UGT1A10, STAT5A, CYP4A11, LCAT, RBL2, VTN, PTPRD, EIF4A2, ZBTB20, BLM, IL5, CYP2A6, ZFAND2A, OPA1, PTPN13, GCGR, CDK2AP2, INPP1, AMH, PCM1, BAIAP2, PIK3R5, MFN1,
LRIG1, ACAD9, FARSB, TIMM9, SLC28A2, FILIP1L, ENAH, RBM14, NFE2L3, PSME3, ABHD14B, KIF5B, RPS5, HEY2, PSMD1, SCNM1, LOXL2, ANG, SLC39A4, KLRC2, CRYZ, ZNF23, PSME1, GC, TUBA1C,
KIFC2, PPP1R14C, SEC14L4, EPDR1, STARD10, CREB3, SECISBP2, RAD52, TP53TG1, MRPL24, EIF1AY, ENSA, TUBB1, SCAPER, DPAGT1, PRKAG1, CALCB, VCPIP1, TTC7B, CDC42BPB, NUP35, DIP2C, GNMT, TXNL1, SAA3P,
OXTR, FOXA1, SIK1, BCAR1, SOX2, EIF2AK2, CYB5B, EFHD2, MIR34A, MAN2A1, MPZL1, LPXN, ITPKA, TRPM4, SPINT2, ITIH2, SYNGR1, RAPH1, ZFAND5, ACVRL1, MLEC, ABCF2, FAM13A, TP63, F10,
RGN, CYP2D6, CBR3, MYB, OLFML3, KIF15, ASPH, IFIT2, ZBTB16, NSDHL, SMC2, PCSK4, HLA-DMB, VAV1, ODF2, WDR5, RARS1, TBC1D15, H3-3A, LPAR6, GALNT11, DCAKD, SMARCB1, MICA, PLA2G15,
ABCA6, ITGB1BP1, DDX20, MIR20B, SNTB1, TMT1B, TSGA10, SRPX2, E2F6, NUBPL, PPIL3, ADAR, METTL3, FKBP2, ADAM10, ADAM19, PITPNC1, EXT1, PSMD8, DACT2, STBD1, CDC14B, TCF12, TRA2A, SLC20A2,
WNK1, PRKAB2, UPB1, CXXC5, TUFM, TSPAN7, USP1, SELENOM, CCR5, FKBP11, EFEMP1, MITF, ATG5, SLFN12L, SLC22A1, OBSCN, SUPT4H1, ZNF385A, TOP3B, CYP21A2, PLA2G5, LAMB2, SERPINB1, LYZ, DNAJC12,
PDE2A, NEUROD1, CENPI, TAX1BP3, GTPBP2, SARS1, NDUFA5, VAMP2, PRICKLE1, RPS15A, CD93, MCF2L, KLF12, TINF2, CXCL16, C1QC, LAMB3, NFATC1, TCF19, PLK4, ST7, HK3, EED, KRT6A, EIF3I,
ZFX, MIR200C, EXOC3, NDUFA9, KRT20, SUZ12, GAK, ARHGEF1, RENBP, LRP11, S1PR5, CEMIP2, MDC1, USP5, SULT1E1, KCNN4, PRSS8, GTSE1, MT1G, DLD, PSMC4, EEF2K, TMPRSS2, FTL, SLK,
ERCC6, PLAC8, PNN, BRD2, ARHGAP29, STARD4, CSNK2B, TRAF5, HMGN3, CTNNAL1, SERP1, PLEC, AACS, GOLGA4, MYBL1, TARS1, CRYM, RAB4A, ARF6, CUL3, BBX, C6, ACHE, PTGER4, SOX9,
PCSK9, AOC1, LUM, IRAK1, SIDT2, SLC22A23, HCFC1R1, REC8, PPCS, IMPDH1, EXOSC9, SIL1, ATP6V0B, MYCL, PXK, MYRIP, FCGR3A, SPEG, SHISA5, NT5C2, NOL8, NUDT5, MARCHF7, AFM, RCOR1,
CLNS1A, UBAP1, FPGS, CELA2A, ELOA, HUS1, PAN2, ALOX5, NPY, ADRB3, SLC2A4, HPD, RABGGTB, EDN2, COCH, TMEM158, PFN1, CENPK, S100A1, VAMP8, TEF, ARHGEF3, MEX3B, RPL15, SRPX,
COL26A1, UBXN6, YIPF1, PSMG2, MRPL55, NAGPA, MYO18A, ANKS1A, TBXA2R, TRAF1, SNAI2, WIPI1, CSRP1, GATA2, ADRB2, PLCG1, ITGA1, SOS1, STRA6, HOPX, CD53, CPQ, B4GALT1, FZD5, ARID5B,
COX17, GMFB, LBH, NUDT1, RRBP1, BST2, RPL22, SMPD3, PAM, UBE2I, RPS6KA3, FABP2, SLC6A9, HOXA9, RASGRP2, APBB1IP, CEBPZ, WDR3, MRPS12, LCT, DYNC1LI2, PDCD10, MYL12A, KAZN, C4BPB,
SLC25A29, MAP4K1, RHOJ, LHX6, SH3GL3, LRPPRC, RIPOR2, BCS1L, LRRC8D, MAPRE3, ERBIN, ORC6, PHTF1, RSU1, MYH2, ZFP91, APLNR, GEMIN6, MANBA, CDK12, TTL, WDR36, LYPLAL1, CDT1, ABCD3,
SAA1, BDKRB1, EMB, SLC4A2, TFDP2, SLC38A4, MID1IP1, SLC25A3, LMAN1, ATP6V1D, RPS10, SUMO1, TOPBP1, PSPH, GGA3, TGS1, PPP6C, CPVL, OCIAD2, ZNF148, SMNDC1, POLM, TRAF7, ARHGEF25, FTSJ3,
MTERF2, RASL10A, NAA35, GNPDA2, ADAM17, OGDH, PSMC5, COBLL1, TCEA2, CLIC3, GNG5, SLC24A3, UCHL3, FEM1C, TERF2, CHD4, NAPA, VARS1, ANKRD17, UBE2V2, LILRB4, NME6, QKI, PLIN5, INHBC,
SELENOS, SH3PXD2A, RANBP2, NUCB1, PTS, MUSTN1, MTF2, TNNC2, PDGFC, C1QBP, BSCL2, PLAA, TFAP2C, GLB1, APOM, CAVIN2, CLCA1, TCN2, GGH, PFKFB1, LTBR, ETV4, FGL1, SMARCA2, DTYMK,
RECQL4, RPS8, ETFDH, HSD17B7, STAT6, COL5A1, SLC39A14, NCOA2, HP, TPX2, CYFIP2, RIF1, DAPK3, CST6, TSKU, GULP1, DMAC2L, FZD4, MSLN, TOMM20, MANF, UBE2B, OXCT1, HES6, PTMA,
NKX3-1, CGREF1, PNPLA3, TYROBP, EFNB1, MPC2, RAPGEF3, CBLL1, NTN4, PCBP4, NUS1, ITM2A, WDR45, S100A14, LIG4, BAG6, TMX1, POLK, NUMB, ECHDC2, GDE1, GNG12, CPSF6, BIRC6, EIF6,
ASB13, RCL1, SOX5, PMPCB, CD320, EFNB3, SND1, MYD88, ZNF385B, MYT1L, ELAVL3, PRM3, ANKRD13C-DT, ANGEL2, EIF3J, POLR1D, SKIC2, TRPC2, TMEM115, MAGI3, ITGAL, MRPS6, MAPK6, ADAM8, SLC13A2,
FRZB, SEMA3C, SPARCL1, PPP2R2B, CYP51A1, LEPR, COL6A1, ECE1, COL2A1, TNFRSF9, GLUD1, MYBL2, MRPL17, PRSS2, NMT1, POU3F1, UBR4, PADI2, COPB2, GIT2, NCK1, MTA1, TOR1A, DNAJC1, SLC30A5,
KTN1, TNRC6B, NUAK1, SEPTIN2, MBD4, AP2M1, UGT2A3, FYB1, RPL19, PHLDB2, ST3GAL2, LAP3, POLG2, NELFE, DTNB, DPYS, SMARCD2, GOSR1, PEX3, RERE, PLEK2, ATAD2, PAPPA, TNS3, P2RY1,
HSDL2, ITGA7, HFE, PRIM2, RARRES1, RHEB, COTL1, SGO1, FGL2, ABCC9, SCP2, PIK3CA, PDGFB, ADRA1B, ENO3, GHRL, COX4I1, ALDOB, TCOF1, SULT1D1P, WDR12, GFM1, RASGRP1, CD5L, AMOTL2,
PTGIR, MRPL49, MPZL2, WNT2B, KCNJ16, MMP19, APLP1, CTDSPL, TLN1, EZH1, IKZF1, SP4, ERC2, GTPBP4, EIF4G2, DICER1, RAP2B, TNK2, BACE2, SEMA6D, SARAF, MYO7A, QPRT, SRSF6, MTHFD1,
NKX2-5, MSX1, ZIC1, RPL10, TLR5, NR0B1, SAA4, SOAT1, HNF1B, BAZ1A, LAT, PRPSAP1, LRRC28, RAPGEF1, LZIC, TADA2A, NEUROG1, CTNNBIP1, BPIFA1, SMAGP, KCNH5, PRKAR1B, RAB7A, METTL21A, CIZ1,
RNF39, LUZP1, ACTR6, GPANK1, FBXW2, EIF2B5, REXO4, UBLCP1, OSGEP, TRIM39, STMN4, ACSM2A, POLR2H, ADIPOR2, GPD1, FABP7, SPC25, PRL, PECR, ACSS2, LRAT, PLD2, CCL19, RAP1A, AGO2,
FADS3, GREM1, CAMK2N1, DHRS2, MDM4, SOX11, BHLHE41, DUSP8, GAS2L3, ALG2, FCHSD2, ITGB4, HSPB3, RPRM, TK2, STAG1, UPP2, CEP57, SLC43A1, UBA7, CACNB3, TOMM70, MFAP2, FABP6, HYAL1,
BTC, TAOK1, SCARA5, IL12RB2, RPS13, FAABTP, DEPTOR, RERG, SPA17, RPL28, GCHFR, PDHB, SYNE1, ACAA1, FZD7, MAP3K7, UQCRC1, SRSF5, CLDN5, STK39, EGR3, NKAIN1, STIM2, WBP2, CNOT12,
AP2A1, ESAM, ALG9, FAM53C, EIF3H, ZNF165, LANCL2, SLIT1, UGGT1, NUDT15, EFTUD2, SLC5A11, FBXO6, DRAP1, MAP7D1, KLRD1, CMKLR2, CASKIN2, CAPN9, UROC1, LYAR, PCSK2, ADCY2, SLC38A3, DAAM1,
NIT1, MFHAS1, ACSM1, ABHD6, ATL2, GALNT7, CD37, GALT, NOVA1, CD2BP2, CA8, HSD3B7, COBL, AGTRAP, KHDRBS1, BOP1, GTF3C2, MPRIP, RPS17, FRK, SYT12, TRIOBP, STX1A, PHF11, CXCR2,
SMPD1, IL6R, H2BC21, CACNA1G, TLR6, ACSL6, NTRK2, NPPA, NCOA1, CCR2, ADORA2A, TG, STAT5B, SERINC3, ALDH1L1, FLCN, DNAJA2, TRPV4, BCL10, CCNL1, PPT1, PPAN, RNF128, ERCC3, QDPR,
MEN1, PSMD7, TCEA3, SAMHD1, RNF19B, RAD21, NBR1, GPRC5C, NFE2, INTS6, CPB2, LMO4, NME3, CUL4A, CYB5R1, HAAO, MED13L, RPS12, FNTA, CDS1, MSH3, SOAT2, HTRA3, TMOD1, GIPC1,
APOC3, ERGIC1, PLA2G2D, ACSBG1, ABCB7, ANKMY2, DOCK2, LMOD1, COQ4, UBE2G2, SPATA6, PDXDC1, RABIF, NUP160, GAL3ST1, LST1, ZC3H3, DEF8, GORASP2, PRELID2, TMC7, NUDT18, AVEN, MRPL57, ATXN2,
ECEL1, HGS, ELL, PMPCA, PPP2R5B, UBAP2, CNTFR, ZBTB22, STRN4, ANAPC11, TBC1D7, DYNLRB1, LMTK1, IK, ITGAX, AZIN1, CHAF1A, PCDH7, CCT5, KCNJ8, NIBAN1, MDH2, KCNQ1, LHCGR, ZFHX4,
RAB27A, YBX1, TMTC2, RPIA, MXD3, UQCRH, CREB5, PRPS2, PBX2, RUVBL1, STK4, FLI1, DDB1, SNRPB, RPS11, TNFRSF14, CDK9, GRHPR, MOCOS, MPDZ, AIMP1, SATB1, RIPK4, AGER, ATRX,
BOK, KCNN2, RAD51C, AMACR, ESD, IL2RB, SLC25A10, PLN, ZNF365, TJAP1, CHAT, RXRB, SRP19, ELAC2, PHF20, FBH1, ADAM2, LEPROT, ESYT1, MOGS, FBXL3, SH2D3C, DDX4, EIF3D, CD8B,
CBR4, NAGLU, CDK18, STX8, CPSF2, RPL38, NAA10, OSBPL5, HCCS, CDC123, MED21, CD6, IFI27L1, STAM, MRPL3, SEMA3F, LRRCC1, DHCR7, SLC10A1, NUB1, CMAS, RCC1L, ANP32A, PRKACB, H2AZ1,
PYGM, PXN, DIO3, GNRHR, WSB1, CNN3, HPSE, ATP5F1C, TACC2, WNT2, SPRED1, PCP4, PAFAH1B3, UQCRB, RCN2, PIPOX, PLXNB2, CELF1, PARVA, HOXA1, PCSK5, TPO, C9, DIO2, NEFM,
HDC, GCNT3, ADCY9, LHX2, FXR1, PLD3, APBB2, KLF7, TBK1, REEP5, GALNT3, KHK, IRX3, NPTX2, MYO10, RNF4, FOXJ1, SEC24D, SERPINF2, PGAM2, TENT5C, THPO, FOXC1, GALNT10, HAO1,
SDC4, GAST, SLC34A2, PNRC1, LAMA3, MIR214, GNG3, IMP3, UNC50, CFDP1, C8G, DDX25, TMEM135, HOOK3, SWAP70, PHC2, NEK7, TAF5, MAN2B2, CCDC28B, XPOT, POLR1C, GPAA1, DAB2IP, MTA3,
NPRL3, HYAL2, NECTIN4, RNH1, SPOCK2, TMEM147, REXO2, TNFRSF18, PAK4, ARHGAP1, RBM43, WBP1L, CYP2C8, USP4, AOC3, COL5A3, TBX21, ITGB6, CTCF, MRPS18B, AQP8, AMIGO2, KCNK5, NHERF2, CPM,
FUS, CIDEC, AK1, JUP, VIPR1, CLEC2D, TDRD7, GPI, SRSF2, PTER, AGL, FURIN, MAGI1, CDV3, HMG20B, TM4SF19, NKIRAS2, H4C12, MED31, ACTR8, FAM3D, KLC4, ECD, CNOT10, NEURL3,
ATP1A2, ESRRA, APC, SLC1A1, INPP4A, KLHDC2, HLA-A, ETFRF1, RWDD2B, PPHLN1, COPS5, PRSS1, HDAC10, AP2A2, GABPB2, FUT7, MGAT3, TRPM2, NLRP12, TAF5L, FILIP1, PITX1, ORMDL2, RASIP1, ERC1,
PARP12, DNTTIP2, KCNMB1, SSTR5, SSTR4, SLC30A6, NRBF2, TRIM11, MOCS2, CLTRN, MED27, TMEM14C, CHRD, GGTA1P, TMLHE, RPS24, CAMK2G, EBF1, IER5L, TFR2, TNFRSF8, MPST, ELF1, LRBA, GPM6A,
RAB3B, SF3B1, GIPC2, ARL4A, NTF3, FMR1, IL13RA2, KIF4A, MGAT2, H2BC4, RBMX, ACVR1C, HGD, NRN1, UGT2A1, LAMA4, CPN1, PPIC, GALK1, CPOX, NRGN, SLIT3, ADAMTS9, COX8A, CNR1,
IL13RA1, NPR3, NR2F1, AKR1D1, KYAT3, CDIPT, CAPZA2, ISLR, SERPINA4, DYNC2LI1, LAPTM4B, CCDC50, TRIM26, TWF2, MECR, IGSF11, FAM114A1, KCTD3, GTF2A2, CRELD1, ZFP37, PRPF18, FLOT2, EXOC2, PGGT1B,
DERL2, IKZF2, RASSF7, SMS, MDFIC, RCHY1, PPIL1, SMARCAL1, SLC26A3, ELF2, ELF4, PLEKHG3, GGCT, MLH3, CAPN10, HCN2, UACA, DESI2, MRPL30, THOC1, ARPC5, FOXK2, HSPA12A, TSPAN1, PELI2,
PI4KB, MYO5C, GABBR1, NR5A1, BARD1, GNB1, PIK3CD, UPK1A, BRINP1, CENPC, HSPA7, USP19, SYTL1, RUSF1, SSH3, TAS1R1, NCOA7, ZC3HC1, DPM2, CDHR5, CALCRL, DEK, MIR27A, MMP11, GIT1,
MMRN2, RCN1, LGR4, TRIM41, ADRM1, ST14, SLC25A13, FOXK1, PEA15, ADORA1, PRIM1, HAVCR1, NUF2, GDNF, PPP1R1B, ILF2, RDM1, CPXM1, MKNK1, LRP5, AUH, COMMD10, PDCD6, SLC27A5, LDLRAD4,
GNB2, POLE, DDAH2, DYRK2, NDUFB7, ABCA7, ZAP70, YY1, PLP1, ZWILCH, GNAO1, FMN2, PDRG1, GJA4, SEC61G, CLTB, FRAS1, COX7B, RAB11FIP1, POLR2A, DNMBP, DECR2, BCAN, BNC2, GPX8,
WDR19, ARCN1, GTF2H2, FAHD1, RNF125, BCOR, CLEC4F, SYNM, CLP1, PHYHD1, JPH3, USP32, SLC66A1, GET1, KLHL23, SLC49A4, DBNDD2, EYA3, RHOD, HACD2, ACOT12, NRDC, ARHGEF18, FAM3C, TPST2,
NIBAN2, GLYAT, HOMER3, PRELP, TRIM36, TERF2IP, PKDCC, VASH1, GABARAPL2, RBM47, MYH1, NCOA3, HHEX, PTH, CADPS2, AP1S1, MLXIPL, COX6A1, CBX3, CUX1, ASCL1, FLOT1, UTRN, ADH4, PPARGC1B,
MPEG1, NDRG4, SRSF7, ATP6V1B2, MAG, NDUFAB1, MYO6, CYP39A1, THBS4, RAB3D, AGTR1, TP53I11, NDUFAF4, SYT5, NDEL1, PPP1R13B, POMT1, SPAST, COL27A1, CAB39, MAP3K20, CDH16, PMM2, GTF2F1, KANK4,
ERP27, TMX4, RAD1, LONP2, MFNG, PIAS3, RALB, ORMDL3, TPCN2, GTPBP1, MYOM1, FBXO3, PLXNB1, VEZF1, TRAFD1, OSBPL2, TNNT3, RAB1A, PRMT5, ZBTB4, MEP1B, NDUFA10, CDC37L1, ANKRD28, UBE2E2,
UNC119, MIPEP, SF3B4, MLX, TRPC5, SUGT1, ATRN, MRPL47, PNMA2, CWF19L1, ELP5, ERH, PRAP1, MAGEA12, NRSN1, FAM110A, SENP3, HAUS6, OSBPL9, SPICE1, RNF167, BPIFA2, GPN2, UTS2R, SCAF8,
GNAI1, AADAT, TMED2, DHX9, PRKAR1A, FOXP3, AGPAT3, PPP1R3B, PSEN2, MYL2, PPRC1, PLXNA2, SARDH, TRPV2, NDUFA7, ATXN3, IMPA1, ADHFE1, H1-10, ADAMTS5, OAS1, SLC41A2, IL7R, GAP43, PPP3CB,
HLA-G, AEN, UBA52, DLX2, UBE2D2, CMPK2, ANXA7, PYGB, DDX21, CCR6, DDX3X, SPC24, PPP3CC, OSR1, MARK3, BLOC1S6, CHIC2, ATP10D, CTSA, USP36, WBP4, DNAJC15, PSMD5, LIG3, ASH1L,
SEC11C, AKAP8L, RNF141, DDX50, EPPK1, CD109, MDN1, EPHB4, MRPL23, LGI1, IGHM, GANAB, PIGP, C1GALT1C1, OSBPL8, RNPS1, C4A, CD1D, BYSL, IL4I1, EIF2B3, AP1B1, FIGN, SERTAD4, MTMR7,
PIK3AP1, MIP, NAV1, CNMD, PPM1K, SOCS6, DUSP13B, MAGI2, RAB3C, PDE4C, CGA, LIPE, VIP, CD47, RET, HOMER1, SLC1A4, SERPINI1, COX6A2, RPL5, PSMD4, PFKFB4, MTHFD1L, TRIM16, NTRK3,
CLIP1, GATA1, CRNKL1, CCL21, LRRC42, SLC37A1, VPS52, MUS81, EIF3G, PPP1R11, HES4, TAF1C, SLC61A1, NICN1, ZKSCAN3, KANK3, FEM1A, SLC28A3, SRFBP1, TMEM9B, POP4, SRPK3, SPRR2D, DMP1, SLC17A2,
GJB6, GLT8D1, TMEM33, LRP6, TMEFF2, LAD1, LACTB, TMEM184C, ITPA, ARID5A, PBX3, CDK19, RAB24, SPRR1B, NINJ2, PAX6, DET1, OSBPL6, RAB13, PRMT7, ADAMTS7, RYR3, HLCS, HABP2, PTGFRN,
WDR33, CRAT, DMTF1, PHKA2, NDUFC2, CLDN23, C2CD2, CABYR, GDF9, SRGAP2, MYH3, GBP3, SKIL, TMEM37, CDH17, P2RX4, CNTF, ATP5F1E, ATP5F1D, DPYSL3, CACNA1A, AZGP1, PPP1CB, CYC1, ELOVL2,
GUCY1A1, RASD1, RBL1, BCHE, AFF4, SLC11A1, SC5D, KCNMA1, RECK, ATP5PD, RORC, RBM39, PTGER3, KNSTRN, PSMC1, SLC5A6, ALDH9A1, KCNQ2, SPTAN1, VPS13B, SLC6A20, MXRA7, CR1L, NEDD8, P2RY12,
SLC6A14, NODAL, AP3M2, NUP98, CHFR, PEG10, FNDC5, PAG1, ARIH2, GNG4, PUS3, ATP6V1C2, PFAS, NFX1, PDE8A, TENM2, HIC1, SLC43A3, COPG1, SNRNP25, EIF5B, BATF, CYP2U1, AIG1, GGCX,
FEZ2, DMPK, BRCC3, TNFSF13B, TLCD4, PAFAH2, SLC2A8, EIF4H, TGIF2, SELENOK, DENND2B
